GO term: positive regulation of post-transcriptional gene silencing by RNA
Species: Mus musculus
Database: Gene Ontology annotations
Description: Any process that activates or increases the frequency, rate or extent of post-transcriptional gene silencing by RNA.
Identifier: GO:1900370
Synonyms: activation of RNAi; positive regulation of PTGS; positive regulation of RNA interference; positive regulation of RNAi; up regulation of RNA interference; up regulation of RNAi
Parent terms: is a positive regulation of post-transcriptional gene silencing; is a regulation of post-transcriptional gene silencing by regulatory ncRNA
Regulates: positively regulates regulatory ncRNA-mediated post-transcriptional gene silencing
Child terms with annotated genes: positive regulation of miRNA-mediated gene silencing (12)
Aspect: biological process
Evidence codes: ISO sequence orthology

Genes annotated directly (1):
- Ago2 (argonaute RISC catalytic subunit 2): involved in, ISO

Further genes annotated to more specific terms (12):
Bmp4, Dgcr8, Fmr1, Fxr1, Pum1, Pum2, Ripk1, Tgfb1, Tial1, Trim71, Trub1, Zfp36
